# Axenfeld-Rieger syndrome

Organism: Homo sapiens
Source: Orphanet rare diseases and associated genes

Axenfeld-Rieger syndrome (ARS) is a generic term used to designate overlapping genetic disorders, in which the major physical condition is anterior segment dysgenesis of the eye. Patients with ARS may also present with multiple variable congenital anomalies.

Associated genes (2):
- FOXC1 (forkhead box C1): disease-causing germline mutation(s), PMID:19513095
- PITX2 (paired like homeodomain 2): disease-causing germline mutation(s) (loss of function), PMID:19513095 | disease-causing germline mutation(s) (gain of function), PMID:19513095

Identifier: ORPHA:782
Parent terms: is a Syndromic anorectal malformation; is a Anterior segment developmental anomaly with extraocular manifestations; is a Multiple congenital anomalies/dysmorphic syndrome without intellectual disability; is a Rare disease with glaucoma as a major feature; is a Disease associated with non-acquired combined pituitary hormone deficiency; is a Genetic multiple congenital anomalies/dysmorphic syndrome without intellectual disability
